environmentally induced seizures
Mus musculus, Mouse Genome Informatics, Mammalian Phenotype annotations of single-gene genotypes

seizure activity response due to changes in ambient habitat including room temperature, lighting, sounds, touching, and/ or moving cage

Identifier: MP:0009358
Parent terms: is a abnormal seizure response to inducing agent
Child terms with annotated genes: audiogenic seizures (23)

Genes whose perturbation gives this phenotype (28):
- Lgi1 (leucine-rich repeat LGI family, member 1): Lgi1<tm1.1Ics>/Lgi1<tm1.1Ics> PMID:20659958
- Scn1b (sodium channel, voltage-gated, type I, beta): Scn1b<tm1.1Bion>/Scn1b<tm1.1Bion> PMID:20628201; Scn1b<tm1.1Bion>/Scn1b<+> PMID:20628201
- Usf1 (upstream transcription factor 1): Usf1<tm1Msw>/Usf1<tm1Msw> PMID:9520440
- Alg13 (asparagine-linked glycosylation 13): Alg13<em1Bayu>/Y PMID:30872163
- Slc17a5 (solute carrier family 17 (anion/sugar transporter), member 5): Slc17a5<tm1Lex>/Slc17a5<tm1Lex> PMID:20007460
- Cntnap2 (contactin associated protein-like 2): Cntnap2<tm1Pele>/Cntnap2<tm1Pele> PMID:21962519
- Mecp2 (methyl CpG binding protein 2): Mecp2<em1Jlzn>/Y PMID:32469049
- Fgf13 (fibroblast growth factor 13): Fgf13<tm1Jom>/Fgf13<+> PMID:26063919
- Ca7 (carbonic anhydrase 7): Car7<tm1.1Kkai>/Car7<tm1.1Kkai> PMID:23881097
- Atp1a3 (ATPase, Na+/K+ transporting, alpha 3 polypeptide): Atp1a3<Myk>/Atp1a3<+> PMID:19666602
- Asnsd1 (asparagine synthetase domain containing 1): Asnsd1<Gt(OST460318)Lex>/Asnsd1<Gt(OST460318)Lex> PMID:32638637
- Atp6v1b2 (ATPase, H+ transporting, lysosomal V1 subunit B2): Atp6v1b2<tm1Yoyu>/Atp6v1b2<tm1Yoyu> PMID:31257146; Atp6v1b2<em1Pcamp>/Atp6v1b2<em1Pcamp> PMID:37628590
- Coq8a (coenzyme Q8A): Coq8a<tm1.1Ics>/Coq8a<tm1.1Ics> PMID:27499294
- Plp1 (proteolipid protein (myelin) 1): Plp1<jp>/Y PMID:14360249
- Lhx6 (LIM homeobox protein 6): Lhx6<tm1Vpa>/Lhx6<tm2Vpa> PMID:22710612
- Hdac4 (histone deacetylase 4): Hdac4<Gt(OST361114)Lex>/Hdac4<Gt(OST361114)Lex> PMID:19672313
- sims: sims/sims<+>
- Kcnj6 (potassium inwardly-rectifying channel, subfamily J, member 6): Kcnj6<tm1Stf>/Kcnj6<tm1Stf> PMID:9023358
- Mbp (myelin basic protein): Mbp<jve>/Mbp<jve> PMID:25708149; Mbp<shi>/Mbp<shi> PMID:6168677
- Slc2a1 (solute carrier family 2 (facilitated glucose transporter), member 1): Slc2a1<Rgsc200>/Slc2a1<+> PMID:31399478
- Pah (phenylalanine hydroxylase): Pah<m1Btlr>/Pah<m1Btlr>
- Scn1a (sodium channel, voltage-gated, type I, alpha): Scn1a<tm1.1Aesc>/Scn1a<tm1.1Aesc> PMID:20100831; Scn1a<tm1.1Aesc>/Scn1a<+> PMID:20100831; Scn1a<tm1.1Swl>/Scn1a<+> PMID:25725421; 3 more
- Dyrk1a (dual-specificity tyrosine phosphorylation regulated kinase 1a): Dyrk1a<em1Kzy>/Dyrk1a<+> PMID:29223763
- Elp1 (elongator complex protein 1): Elp1<tm1.2Id>/Elp1<tm1.2Id> PMID:22922231; Elp1<tm1.1Id>/Elp1<tm1.2Id> PMID:22922231
- Elfn1 (leucine rich repeat and fibronectin type III, extracellular 1): Elfn1<tm1.1Jaru>/Elfn1<tm1.1Jaru> PMID:25047565
- Ndufs4 (NADH:ubiquinone oxidoreductase core subunit S4): Ndufs4<tm1.1Rpa>/Ndufs4<tm1.1Rpa> PMID:20534480
- Nrp2 (neuropilin 2): Nrp2<tm1.2Mom>/Nrp2<tm1.2Mom> PMID:18657176; Nrp2<tm1.2Mom>/Nrp2<+> PMID:18657176
- Shank3 (SH3 and multiple ankyrin repeat domains 3): Shank3<tm2Gfng>/Shank3<tm2Gfng> PMID:21423165

Further genes annotated to more specific terms (18):
Adgrv1, Agpat1, Cntn5, Eef1d, Elfn2, Fmr1, Fyn, Gabbr1, Gng3, Hnrnph2, Prrt2, Scamp5, Senp2, Syngap1, Tecta, Thrb, Tpp1, Ube3a
